CDK5 (cyclin dependent kinase 5)
Homo sapiens, KEA3, PIPs library

Content: binding partners predicted by PIPs

Interacting proteins (22):
ARAF BCAR1 BRAF CASP3 CDK4 CLTC CSF1R FLT1 GRAP JAK2 KIT MAPK3 PDGFRB PRKCA PRKCE PRKCI RAF1 SNAP23 STAT1 STAT5A WAS ZAP70
